ZNF688
Homo sapiens, miEAA, NPInter mature

microRNAs (18):
- hsa-miR-129-2-3p
- hsa-miR-1293
- hsa-miR-302a-3p
- hsa-miR-30a-3p
- hsa-miR-30b-3p
- hsa-miR-30c-1-3p
- hsa-miR-30d-3p
- hsa-miR-30e-3p
- hsa-miR-3150a-3p
- hsa-miR-3175
- hsa-miR-3192-5p
- hsa-miR-320a-3p
- hsa-miR-320b
- hsa-miR-320c
- hsa-miR-320d
- hsa-miR-363-3p
- hsa-miR-548u
- hsa-miR-939-5p
